endometrium
Mus musculus, Alliance of Genome Resources curated wild-type expression

Identifier: EMAPA:29917
Parent terms: part of uterus
Child terms with annotated genes: uterine gland (21); endometrium epithelium (83); endometrium stroma (54)
Aspect: anatomical structure

Genes expressed here (65):
- Tnf (tumor necrosis factor): (TS28, RNA in situ) PMID:21153132
- Oprm1 (opioid receptor, mu 1): (TS28, RNA in situ) PMID:9746745
- Adipor2 (adiponectin receptor 2): (TS28, RT-PCR) PMID:18330590
- Ric8a (RIC8 guanine nucleotide exchange factor A): (TS28, immunohistochemistry) PMID:26062014
- Mecom (MDS1 and EVI1 complex locus): (TS28, RNA in situ) PMID:1893871
- Tfap2c (transcription factor AP-2, gamma): (TS28, RNA in situ) PMID:10727869
- Ctss (cathepsin S): (TS28, immunohistochemistry) PMID:20093401
- Esr1 (estrogen receptor 1 (alpha)): (TS28, RNA in situ) PMID:7592654
- Lif (leukemia inhibitory factor): (TS28, RNA in situ) PMID:8843390
- Brd2 (bromodomain containing 2): (TS28, RNA in situ) PMID:9811568
- Stra6 (stimulated by retinoic acid gene 6): (TS28, RNA in situ) PMID:10727869
- Epha1 (Eph receptor A1): (TS28, RT-PCR) PMID:17039519
- Tnfrsf1a (tumor necrosis factor receptor superfamily, member 1a): (TS28, RNA in situ) PMID:21153132
- Adipor1 (adiponectin receptor 1): (TS28, RT-PCR) PMID:18330590
- Postn (periostin, osteoblast specific factor): (TS28, RNA in situ) PMID:11335131
- Adamts9 (ADAM metallopeptidase with thrombospondin type 1 motif 9): (TS28, RNA in situ) PMID:15939373
- Gata2 (GATA binding protein 2): (TS28, knock-in reporter) PMID:16461905
- Oprk1 (opioid receptor, kappa 1): (TS28, RNA in situ) PMID:9746745
- Meis2 (Meis homeobox 2): (TS28, RNA in situ) PMID:10727869
- Hoxc9 (homeobox C9): (TS28, RNA in situ) PMID:10903530
- Fut4 (fucosyltransferase 4): (TS28, immunohistochemistry) PMID:6113181; (TS28, immunohistochemistry) PMID:9639355
- Epha5 (Eph receptor A5): (TS28, RT-PCR) PMID:17039519
- Cdh1 (cadherin 1): (TS28, immunohistochemistry) PMID:8821035
- Epha7 (Eph receptor A7): (TS28, RT-PCR) PMID:17039519
- Epha4 (Eph receptor A4): (TS28, RT-PCR) PMID:17039519
- Bsg (basigin): (TS28, RNA in situ) PMID:9639355
- Jup (junction plakoglobin): (TS28, immunohistochemistry) PMID:8821035
- Pten (phosphatase and tensin homolog): (TS28, immunohistochemistry) PMID:20194734
- Trim25 (tripartite motif-containing 25): (TS28, RNA in situ) PMID:7592654
- Ctnna1 (catenin alpha 1): (TS28, immunohistochemistry) PMID:8821035
- Csrp2 (cysteine and glycine-rich protein 2): (TS28, RNA in situ) PMID:11748300
- Pkd2 (polycystin 2, transient receptor potential cation channel): (TS28, immunohistochemistry) PMID:10409293
- Cpz (carboxypeptidase Z): (TS28, immunohistochemistry) PMID:11287206
- Adipoq (adiponectin, C1Q and collagen domain containing): (TS28, RT-PCR) PMID:18330590
- Ctnnb1 (catenin beta 1): (TS28, immunohistochemistry) PMID:8821035
- Usp2 (ubiquitin specific peptidase 2): (TS28, immunohistochemistry) PMID:14686789
- Tgfb2 (transforming growth factor, beta 2): (TS28, RNA in situ) PMID:8164195
- Atp11a (ATPase, class VI, type 11A): (TS28, RNA in situ) PMID:11015572
- Epha3 (Eph receptor A3): (TS28, RT-PCR) PMID:17039519
- Epha6 (Eph receptor A6): (TS28, RT-PCR) PMID:17039519
- Klf6 (Kruppel-like transcription factor 6): (TS28, RNA in situ) PMID:10570007
- Bmp7 (bone morphogenetic protein 7): (TS28, RNA in situ) PMID:9168996
- Penk (preproenkephalin): (TS28, RNA in situ) PMID:9746745
- Ets1 (Ets proto-oncogene 1, transcription factor): (TS28, RNA in situ) PMID:8179996
- Ehd1 (EH-domain containing 1): (TS28, immunohistochemistry) PMID:10395801
- Efnb1 (ephrin B1): (TS28, RNA in situ) PMID:10727869
- Aebp1 (AE binding protein 1): (TS28, immunohistochemistry) PMID:15749083
- Dip2a (disco interacting protein 2 homolog A): (TS28, knock-in reporter) PMID:26605542
- Akt1 (Akt serine/threonine kinase 1): (TS28, immunohistochemistry) PMID:20194734
- Nedd9 (neural precursor cell expressed, developmentally down-regulated gene 9): (TS28, RNA in situ) PMID:18282814
- Epha2 (Eph receptor A2): (TS28, RT-PCR) PMID:17039519
- Cd248 (CD248 antigen, endosialin): (TS28, knock-in reporter) PMID:21402174
- Fasl (Fas ligand): (TS28, immunohistochemistry) PMID:9126971
- Limk2 (LIM domain kinase 2): (TS28, immunohistochemistry) PMID:16399995
- Pcdh1 (protocadherin 1): (TS28, RNA in situ) PMID:18729229
- Epha8 (Eph receptor A8): (TS28, RT-PCR) PMID:17039519
- Ptgs1 (prostaglandin-endoperoxide synthase 1): (TS28, RNA in situ) PMID:9751758
- Cst3 (cystatin C): (TS28, immunohistochemistry) PMID:20093401
- Ncoa4 (nuclear receptor coactivator 4): (TS28, immunohistochemistry) PMID:20354146
- Lmo4 (LIM domain only 4): (TS28, immunohistochemistry) PMID:15805422
- Axl (AXL receptor tyrosine kinase): (TS28, knock-in reporter); (TS28, RNA in situ) PMID:1320243
- Tnfrsf1b (tumor necrosis factor receptor superfamily, member 1b): (TS28, RNA in situ) PMID:21153132
- Ccn5 (cellular communication network factor 5): (TS28, immunohistochemistry) PMID:22926930
- Dact1 (dishevelled-binding antagonist of beta-catenin 1): (TS28, knock-in reporter) PMID:24681206
- Csf1 (colony stimulating factor 1 (macrophage)): (TS28, RNA in situ) PMID:8164195

Further genes annotated to more specific terms (107):
- Lrp1 (low density lipoprotein receptor-related protein 1)
- Ly6a (lymphocyte antigen 6 family member A)
- Flcn (folliculin)
- Thbd (thrombomodulin)
- Sema6c (sema domain, transmembrane domain (TM), and cytoplasmic domain, (semaphorin) 6C)
- Stc1 (stanniocalcin 1)
- Ptch2 (patched 2)
- Pdgfb (platelet derived growth factor subunit B)
- Tmprss6 (transmembrane serine protease 6)
- Rgs4 (regulator of G-protein signaling 4)
- Fn1 (fibronectin 1)
- Sema5a (sema domain, seven thrombospondin repeats (type 1 and type 1-like), transmembrane domain (TM) and short cytoplasmic domain, (semaphorin) 5A)
- Yy1 (YY1 transcription factor)
- Crebrf (CREB3 regulatory factor)
- Clu (clusterin)
- Inhbb (inhibin beta-B)
- Fzd10 (frizzled class receptor 10)
- Nrg4 (neuregulin 4)
- Vangl2 (VANGL planar cell polarity 2)
- Ceacam1 (CEA cell adhesion molecule 1)
- Ptges (prostaglandin E synthase)
- Tbx3 (T-box 3)
- Adamts4 (ADAM metallopeptidase with thrombospondin type 1 motif 4)
- Epcam (epithelial cell adhesion molecule)
- Slc9a6 (solute carrier family 9 (sodium/hydrogen exchanger), member 6)
- Adgre5 (adhesion G protein-coupled receptor E5)
- Lats2 (large tumor suppressor 2)
- Ppm1f (protein phosphatase 1F (PP2C domain containing))
- Gaa (glucosidase, alpha, acid)
- Mapkapk2 (MAP kinase-activated protein kinase 2)
- Adamts5 (ADAM metallopeptidase with thrombospondin type 1 motif 5)
- Lamb1 (laminin B1)
- Fgl2 (fibrinogen-like protein 2)
- Bmp6 (bone morphogenetic protein 6)
- Pdgfra (platelet derived growth factor receptor, alpha polypeptide)
- Mtmr2 (myotubularin related protein 2)
- Inhba (inhibin beta-A)
- Dlgap5 (DLG associated protein 5)
- Mt1 (metallothionein 1)
- Hpn (hepsin)
- Cd2ap (CD2-associated protein)
- Vwf (Von Willebrand factor)
- Atp6v0a4 (ATPase, H+ transporting, lysosomal V0 subunit A4)
- Celsr2 (cadherin, EGF LAG seven-pass G-type receptor 2)
- Lmbr1l (limb region 1 like)
- Hspg2 (perlecan (heparan sulfate proteoglycan 2))
- Lifr (LIF receptor alpha)
- Cxcl14 (C-X-C motif chemokine ligand 14)
- Hoxa11 (homeobox A11)
- Efna1 (ephrin A1)
- Gabrp (gamma-aminobutyric acid type A receptor subunit pi)
- Sparc (secreted acidic cysteine rich glycoprotein)
- Cxadr (coxsackie virus and adenovirus receptor)
- Cacna1c (calcium channel, voltage-dependent, L type, alpha 1C subunit)
- Kremen1 (kringle containing transmembrane protein 1)
- Tdg (thymine DNA glycosylase)
- Plcb1 (phospholipase C, beta 1)
- Ghrl (ghrelin)
- Sox17 (SRY (sex determining region Y)-box 17)
- Vegfa (vascular endothelial growth factor A)
- Adgre1 (adhesion G protein-coupled receptor E1)
- Emp2 (epithelial membrane protein 2)
- Acvrl1 (activin A receptor, type II-like 1)
- Hsd17b2 (hydroxysteroid (17-beta) dehydrogenase 2)
- Il6st (interleukin 6 signal transducer)
- Atp8a1 (ATPase phospholipid transporting 8A1)
- Wnt7a (WNT family member 7A)
- Dkk1 (dickkopf WNT signaling pathway inhibitor 1)
- Tjp1 (tight junction protein 1)
- Spry4 (sprouty RTK signaling antagonist 4)
- Krt8 (keratin 8)
- Pam16 (presequence translocase-asssociated motor 16)
- Wnt4 (WNT family member 4)
- Tgfbr2 (transforming growth factor, beta receptor II)
- Nrg1 (neuregulin 1)
- Ifngr1 (interferon gamma receptor 1)
- Foxa2 (forkhead box A2)
- Tpbg (trophoblast glycoprotein)
- Lhfpl2 (lipoma HMGIC fusion partner-like 2)
- Nid1 (nidogen 1)
- Pik3ip1 (phosphoinositide-3-kinase interacting protein 1)
- Fgf9 (fibroblast growth factor 9)
- Mmp7 (matrix metallopeptidase 7)
- Mmp2 (matrix metallopeptidase 2)
- Pde11a (phosphodiesterase 11A)
- Pdgfrb (platelet derived growth factor receptor, beta polypeptide)
- Ndrg2 (N-myc downstream regulated gene 2)
- Grk5 (G protein-coupled receptor kinase 5)
- Pgr (progesterone receptor)
- Pdgfa (platelet derived growth factor, alpha)
- Prdx2 (peroxiredoxin 2)
- Crebzf (CREB/ATF bZIP transcription factor)
- Adh1 (alcohol dehydrogenase 1 (class I))
- Trim28 (tripartite motif-containing 28)
- Tgfbr1 (transforming growth factor, beta receptor I)
- Fgf2 (fibroblast growth factor 2)
- Efna3 (ephrin A3)
- Lamc1 (laminin, gamma 1)
- Hectd1 (HECT domain E3 ubiquitin protein ligase 1)
- Slc40a1 (solute carrier family 40 (iron-regulated transporter), member 1)
- Gsk3b (glycogen synthase kinase 3 beta)
- Msx1 (msh homeobox 1)
- Hoxa10 (homeobox A10)
- Ppm1g (protein phosphatase 1G (formerly 2C), magnesium-dependent, gamma isoform)
- Psap (prosaposin)
- Bysl (bystin-like)
- Pthlh (parathyroid hormone-like peptide)
